Organism: Danio rerio
Source: FishEnrichr library GO Biological Process 2018
Set type: genes annotated to a Gene Ontology biological process

Genes (13):
- slc30a2 (solute carrier family 30 member 2)
- slc30a4 (solute carrier family 30 member 4)
- slc30a8 (solute carrier family 30 member 8)
- slc39a1 (solute carrier family 39 member 1)
- slc39a10 (solute carrier family 39 member 10)
- slc39a13 (solute carrier family 39 member 13)
- slc39a14 (solute carrier family 39 member 14)
- slc39a3 (solute carrier family 39 member 3)
- slc39a4 (solute carrier family 39 member 4)
- slc39a5 (solute carrier family 39 member 5)
- slc39a6 (solute carrier family 39 member 6)
- slc39a7 (solute carrier family 39 member 7)
- slc39a8 (solute carrier family 39 member 8)

Gene list: zinc II ion transmembrane transport (GO:0071577)
